# developmental and epileptic encephalopathy 46

Organism: Xenopus laevis
Source: Alliance of Genome Resources disease annotations
Evidence codes: IEA electronic annotation

A developmental and epileptic encephalopathy characterized by onset in the first months or years of life of intractable seizures, global developmental delay, failure to thrive, hypotonia, hyperreflexia, and variably impaired intellectual development that has material basis in heterozygous mutation in the GRIN2D gene on chromosome 19q13.

Associated genes (2):
- grin2d.S (glutamate receptor, ionotropic, N-methyl D-aspartate 2D S homeolog): implicated via orthology, IEA based on GRIN2D (Hsa)
- grin2d.L (glutamate receptor, ionotropic, N-methyl D-aspartate 2D L homeolog): implicated via orthology, IEA based on GRIN2D (Hsa)

Identifier: DOID:0080456
Synonyms: DEE46; early infantile epileptic encephalopathy 46; EIEE46; GRIN2D-RELATED CONDITION
Parent terms: is a early infantile epileptic encephalopathy; is a autosomal dominant disease; is a developmental and epileptic encephalopathy
